Organism: Homo sapiens
Source: Enrichr library Rummagene kinases
Set type: gene sets mined from supplementary tables of open-access papers
Resource: https://rummagene.com/

Genes (194):
BMP4, TCF7L2, HSPG2, ALDH3A2, SLC25A1, NEDD8, NOD2, NDUFA13, CLIC1, C5AR1, SDC1, AQP1, GPX8, MAPK8IP1, TNFRSF10D, TLR5, FAM120A, ARNT, NEFL, HRH2, FIS1, PFKM, MKI67, BACH2, CYP20A1,
TNFRSF11B, SIRT6, LYRM4, LANCL1, SORL1, MRPS34, MUC5AC, CX3CR1, GADD45B, ACO2, CHCHD2, VEGFC, ABCG2, MRAP, PTPRC, OTC, SIAH1, CDC25C, ENC1, ADRB3, ENDOG, VIPR1, CD28, BCR, IL12B,
KL, FYN, CAMK4, IKBKG, IL1RAPL2, CHCHD2P9, MAP3K11, FRZB, JAZF1, ADH1B, PLD1, ZFAND1, PDE4A, RAG2, GIGYF2, ISG15, PHYH, ACAD8, AQP4, ADAM10, AREG, FADD, UBE2D2, GRIN1, GAA,
DUOX1, ATG5, ADSL, WRN, CACNA2D1, CDKN2B, HDAC2, HDAC9, OSM, FIG4, SFXN4, SPARC, YBX1, TNFSF4, DHFR2, MAPK13, ADH1A, RYR3, TLR7, CIITA, MTTP, MTA1, TACO1, VDR, CAMKK2,
CD274, CXCL1, DHFR, RTN4, MAPKAPK5, CXCL2, CAPN2, PEPD, FANCD2, CUL3, SET, C3, ANXA11, TPPP3, FECH, SLC7A11, TFEB, DGKQ, DYNC1H1, CYB5A, EIF2AK4, IL6R, GADD45G, IGF2BP2, TNFRSF10A,
SCN4B, FMO4, MMP8, CD38, ABCC3, IL11, PGAM5, GLA, SLC8A1, MMD, TLR8, UBQLN4, CANX, ADH1C, IFNAR1, SUMO1, RPTOR, RBP4, TOP1, KIAA0319L, CXCL3, SFTPB, PPP5C, ACTN4, SORCS2,
CUL1, BCL2A1, LCAT, SLC7A1, HPRT1, VNN1, HK1, TNFRSF10B, FAAH, PRDM10, EEF2, TEK, UCN2, BSG, TNFRSF10C, HPSE, LBR, EPHA4, CCR7, TNIP1, MUC1, PEX5, DNM2, PIK3R2, MAP3K1,
SORD, ROCK1, CXCL16, ITGA2, GLT8D1, AURKA, CD46, PDGFB, TLR6, ASPA, CDKN2A, NEK1, OXTR, TP53INP1, NCF4, DYRK1A, ACACA, ALDH3B1, SETSIP

Gene list: PMC9538189-Table2.DOCX-0-KIT KIT
Study: PMC9538189
